Module: TBA (M198)
Species: Homo sapiens
Database: Blood transcription modules (Li and others, 2014)

Genes (12):
IRAG1, TECPR2, PDLIM7, LYN, CCNJL, PHC2, CEBPB, TSEN34, CPPED1, XPO6, LST1, PISD
